hsa-miR-4800-5p
Homo sapiens, Enrichr library TargetScan microRNA 2017

Set type: predicted targets of a microRNA
Resource: http://www.targetscan.org/

Genes (1589):
PIK3CG, MPRIP, A1CF, CDV3, PTTG1IP, FAM228A, DSTYK, MAFF, P2RY11, SCNN1D, USP37, HDX, ABL1, EN2, ZNF250, CPM, SLC23A1, SIDT2, SLC35E2B, MXD1, RBM12, ADCY1, ZNF407, CHRDL1, SHB,
VMA22, WDR81, ARHGAP20, AHRR, ATXN7L3, GPRASP1, SLC9A4, CD84, TM4SF18, ZFAND3, DGKD, POMT2, AADACL3, SAT2, PAQR5, SLC5A6, TRPS1, EFHC1, ZFP3, PLXNA2, NRM, BMP6, GBP6, EHD2, PLEKHN1,
PTPRT, GPR143, GRIN2D, PDE10A, ZPLD1, ZNF8, DEF8, ZNF19, B3GAT1, CALML4, CACNA2D4, MMP14, SYT15, BASP1, VPS26B, FGF5, H2AZ2, EIF4EBP2, ICOSLG, PAG1, CIITA, MTRNR2L1, CXCL12, KREMEN1, SNX22,
NIBAN1, RAB36, MLYCD, TAX1BP3, STX16, WNT4, IL21R, ZNF732, DUSP10, UBE2QL1, FOXK1, TMED5, DNAJC5B, NUFIP2, DAPK1, CCDC137, IFIT2, DEFB132, VPS8, CD83, AXIN1, CPLX1, POLM, GRK5, C21orf58,
IBA57, MFAP3L, KRT2, NTSR1, KAT6B, PTK6, NCDN, PLEKHG1, BEND3, IL38, PAFAH1B2, CLCC1, KLLN, LYRM2, GFRA2, ANKUB1, PPIE, PLEKHG4, PNMA8A, RGSL1, KCNK10, PARM1, COLGALT1, ZMIZ2, OTULIN,
SECISBP2L, BBLN, C21orf91, SNX27, SLC6A3, MBTPS2, SLC35H1, FAT3, DYNC1LI2, MEX3A, SIX3, CREBL2, MAFK, TRAFD1, KCNK6, ARF1, SLC7A11, TBL1XR1, TYW1, CBLB, BRPF3, AK2, MIS12, EDN1, CDH13,
KCNA6, PLAG1, HNRNPC, NUTM2G, DAGLB, AK4, MYH7B, CT62, PDPK1, RPS6KA6, SLC8B1, KRT36, RAB11FIP1, ILF3, MFF, GRM6, SUPT7L, PDE6A, SLC39A3, PLEKHB1, WSCD2, CAPN10, TMOD2, VPS29, TBC1D15,
CNDP2, CLEC2B, ABCG5, PIP4P2, CABIN1, MED18, STIMATE, CD37, FAM3A, CAMKK1, GPA33, TTC31, RAB30, LINC02693, PPM1H, ACTR6, PANK1, NCMAP, LAMP3, CBX7, RAPGEF5, HNRNPK, KLHL4, EEIG1, WDR72,
DIDO1, TEX22, TMEM106A, ZNF396, PTGFRN, CDS2, ACTB, SHROOM3, FBXL7, KIF24, SPART, KCND2, XPO6, MOCS3, VTI1A, OAS3, TBC1D30, GCOM1, ITPK1, XRRA1, SHPK, ATAD3A, FGD3, GNPDA2, PREB,
MYBPH, TNC, ATXN3, RGS11, ATG7, INHBE, TRIM40, ZNF714, LBX2, SOST, KBTBD12, TMEM174, SLC13A5, PNKD, CA5A, TBCEL, LPO, IHO1, LRIT2, SRF, NANOS1, EFNA5, CALHM1, ANGEL1, LEP,
IFFO1, OPRK1, LINC02694, INPP5K, IRAK3, MYSM1, PSD3, SASH3, GNAQ, C17orf58, ADCY5, INA, GPR146, XPR1, PTPN18, SLC12A3, TGFB2, HSPA12A, CTSG, UQCR10, PTPRD, TOR4A, MAML1, INIP, IKZF4,
CRHR2, RSPO3, C2CD4D, DZIP1L, SIGLEC12, ZNF641, ARF3, ERBB4, SHANK1, HIF1AN, XIRP2, ERLEC1, BPIFA3, TXNL4A, CACNA1E, FBXO32, ANTXR2, CEP20, CIMIP1, IL11, CHN2, SDE2, CXCR5, ZNF461, LSM5,
MTHFR, METTL8, COL5A1, KIR2DL5B, CDHR3, BIN3, NHSL3, MXD4, TRMT61A, PNN, RGS16, PRRG3, GATD1, PTAR1, CD300LB, ARFIP1, LRRC14, SLC16A8, DDAH1, LRRC2, CEMIP, DSCC1, GPR180, PRPF38A, BMS1,
FUT9, GPR156, MS4A2, ADAM11, PACSIN1, ZKSCAN2, DPT, TLX3, NOAZFP, BTBD3, C2CD2, TRIM67, ETV7, HECTD2, DHRS11, NREP, SETD6, UBE4A, RAB6B, FIZ1, CCL4, TNS1, PEX2, MYLK3, MACC1,
B3GNT9, RC3H1, IL17RD, TSKU, MYOZ3, SH3PXD2B, RAB11FIP4, MBD1, ZC3H12D, DDN, SHISAL1, XYLT1, FN3K, PLOD1, VPS37D, CALM1, CCNG2, SERF1B, TRIM44, SGCZ, MTM1, CYP2S1, ENHO, PCDH19, KCTD2,
GOSR2, RASSF3, FSTL4, CLHC1, LIMK2, TOR1AIP2, MAFG, SOX12, TADA1, MCTS1, KIF3A, PUS7, TMEM127, RTL6, ZBTB40, TMEM184A, TNFRSF10D, IQSEC1, FIG4, RNF207, TGFBR2, WDR91, TSPAN18, CLSTN1, ZNF689,
GPRIN1, SDHD, LZTS2, PNPO, TRIQK, PPP1R3C, DNAJB1, SCMH1, GALNT13, GGA2, CDC6, IMPDH1, ST8SIA1, GREM1, PPM1E, CCL4L1, NKD1, FAM53B, PPAN-P2RY11, OGFOD3, PRKAR2A, CIB2, M6PR, MAL, TMEM120B,
CHDH, FPGT, FAM76B, SP1, NR3C1, IRX2, SUSD6, TMPRSS13, NMT2, ZIK1, TAPBP, CRYBB1, TIAL1, TRDMT1, ZDHHC3, GOLGA4, TMEM185B, CCDC13, ZBTB20, TMEM154, DAAM2, NFKB1, RANBP3, SPRR1A, XCL1,
ERCC2, ITGB1BP1, TLR7, BACH2, PAIP2B, MRGPRX3, MYD88, CASC3, SASH1, SSH1, GSTM5, MAML3, TSC22D3, PPP1R12B, CNTN2, MFAP5, ZNF469, TMEM74B, DPP9, TYW1B, RASSF4, TENM4, ZNF543, RBBP8NL, NACC1,
OTUD7A, MCF2L, TRIM62, KIRREL3, SREK1IP1, SIRPB2, PRLR, CEPT1, NRG2, NTRK2, POU2F1, FKBP7, GIGYF1, PREX1, TCFL5, RAB3GAP1, SPHK1, PGAP3, TRIB3, CSF1R, SLC5A10, CMKLR1, ZNF704, C2orf69, NUP50,
SBF2, IL17RA, ATP2B3, LRRC8A, TRPC1, ZSCAN25, GIT2, UBL4B, GNG7, ZNF705A, ZNF197, ENTPD1, KLHL6, TRIM14, ATAD2B, DUSP9, HECTD4, MUC20, TBC1D20, LSM12, NSMCE1, AGO1, KCNK15, SRGAP3, KCTD10,
SIRAL1, TTN, MARCHF2, SORT1, ANKEF1, KCNJ9, RFX7, NRXN2, EXOG, SLC26A11, SETBP1, ATP10B, ADPRHL1, TRIM54, SRD5A3, MAP6, STAC2, ADAM33, TUBGCP5, LINC02915, N4BP3, IL2RB, TNNI1, ZNF497, PROSER2,
PANX2, ZNF81, HMG20B, SSR1, PRELP, SUV39H1, PDK3, ACOX1, RAD51AP1, ING5, ARHGAP26, CYRIA, ZNF346, SLC35E1, ZNF784, NELFA, CD93, MAPKAPK2, SPOCK1, ZNF566, SEPTIN6, UBR5, ARF5, SLC1A4, STPG1,
CAMSAP3, SCUBE3, TMTC1, GALNT16, PDGFB, HSH2D, TIPE1, MKLN1, TDRD9, GPR161, MICAL3, SWI5, MSC, NICN1, ADIPOQ, RIBC1, PKD1L2, TMEM181, SMARCD1, GOPC, RAPGEF6, TCF19, GPX3, ZNF136, TLCD4,
CYP2F1, PSEN1, ZNF678, CDK6, PPP3R2, LRP3, SYT7, TOLLIP, HERC3, INO80, CERS3, PAPPA, KSR2, PPP6R1, TRDN, C18orf32, ISOC1, ELMO1, C1orf198, SLC28A3, SLC11A2, VSNL1, SNTN, IGF2BP1, POFUT1,
SLC6A19, BSPRY, CELF5, RHOJ, RFX1, BCAP31, UCP3, ATP9B, ERN2, RCC1, MLXIP, SPRR1B, ZMYND19, RAPGEF1, RAB8A, SBF1, FOXJ1, SLC30A4, PDZD7, DDX54, PTP4A2, GEMIN4, ALOX5, SLC36A2, ONECUT2,
VHL, TET2, HLA-G, OTUB2, HOOK3, SLC25A22, ASAP1, THOC1, TMEM70, UGT3A1, PVR, AHDC1, STX7, SEMA5A, PFKFB3, SH3GL2, MDM4, DEFB119, CCL4L2, VCF1, FANCI, TSLP, CDON, FHAD1, SYNGR1,
KCNMA1, AMPD2, PCYOX1L, WDR45B, CRNKL1, ZBTB43, TRMT44, PDE11A, ZNF681, ZSCAN23, PLEKHS1, TRA2B, ARHGEF26, SMCO4, SPOPL, DSC2, DAG1, SPECC1, ABAT, CRMP1, C5orf63, PGBD5, DNAJB5, ERI2, ZNF585A,
PPARA, RPS23, ABITRAM, FREM2, RNF14, FCN3, SLC39A9, WNT3A, LUZP2, DPF2, CUX1, LAIR1, BLCAP, KRTAP4-8, RPA1, GYG2, SYT17, GNAT1, XPNPEP2, WDR48, P3H2, MMS22L, IRF4, ELF4, PPP1R3F,
KIAA0513, CTSO, GSPT1, ZDBF2, ENTREP1, UNC13B, ABCB8, MEOX1, RAB40C, SKI, ENTPD7, PIGM, VPS53, CXorf38, HLA-DPB1, TRMT2A, SLC38A7, POLR2D, CTIF, POR, DNAAF9, GLI2, LDHAL6A, PRR11, CRACD,
SLC12A7, SLC22A23, CTTNBP2NL, ATCAY, RAB3GAP2, CREG2, LDLRAD4, MASP1, DOCK5, SLC7A14, GSTT1, CASTOR3P, NPFF, EREG, SLC1A2, PLEKHA6, KLF16, LMLN, CHST4, NXPH4, SHMT1, AMER1, MYOCD, FAT2, SGSH,
KCND1, PC, RAB3B, ZNF207, ATP8B4, TNS4, CADPS, ULK2, SLC19A4P, B4GALT4, GLG1, SURF4, JUND, SZRD1, FBXL20, PPM1D, OSBPL5, ADCY6, ASPNAT, ADGRG5, PTCD3, HAS3, TUBB4B, COL19A1, NAGA,
PKLR, CBFA2T2, CRLF3, TRIM7, PELI3, CHRNB2, SEC24B, NAV3, VWA5A, TTC39A, MTUS1, RPS6KL1, SAMD12, PUM3, MTRNR2L8, YIF1B, MDFIC, ARL5A, RSPO1, BIRC5, CR1, MGRN1, TRAPPC3L, TTC33, B4GALT6,
GNRHR, LRRC61, BHLHE40, ATP11A, RGPD1, ZBTB39, STX2, MDGA1, H2AB3, ST8SIA3, KCNK2, GID8, NFATC2, RBPJL, VANGL1, SH2B3, KLHL21, KMO, C1orf226, PMPCB, MGAT4B, RAVER1, PRY2, CREB5, ZNF398,
KCNH1, PAQR7, PLEKHG7, SLC25A36, BABAM2, ARMS2, SH3BP2, PCGF3, CSTF1, LUZP1, FMR1, RUNX1, DLL4, LIMS2, SVOP, ARK2C, E2F1, ALPK3, TRIM33, TBX3, TC2N, RASGEF1C, SIRT6, SMOC2, ZNF776,
TCF25, FHIP2B, NFIB, PHOSPHO1, ESRP2, C3orf18, UBN2, TMEM245, FNBP1, RPRD1B, ANKS3, ZNF532, ZNF2, ILDR2, STMN3, OR2C3, USP36, PECAM1, FAM168B, H2AB1, EFCC1, ANKRD33B, ZC3H7B, ZNF827, GPR176,
UTP25, CFAP97, CCDC85A, LRCH2, ARHGEF7, FADS2, ZNF324, PLEKHH1, GIPC3, SERF1A, PLCB3, LIPG, LYPD6, SGCA, NUP62, GRIP2, B3GNT7, LAMC3, DLG3, UGGT1, PRKN, AAK1, ABL2, ARG2, GARRE1,
SLC17A9, MFSD8, TRIM13, CEP128, ZSWIM7, PAFAH1B1, CLMN, CSRNP3, PRPH2, SYK, RAB2A, FEZ1, RAB11FIP3, TMEM135, HLCS, SNX30, ROBO4, COLQ, NDUFB4, PXYLP1, KANK2, WBP1L, LRRC36, KPNA4, LGI3,
GPHN, ABLIM1, YEATS2, ENTREP2, SRRM1, PRKCSH, RBFA, GALNT10, ALG10B, HARS2, TGFA, FLRT2, SPRY3, OSBPL7, NFASC, ALKBH5, NCAN, TMEM167B, RASA4, POLR1A, XPO4, ZNF211, PKP1, PFKM, PIGV,
DNAJB12, STC2, MED22, RAB31, OSBPL2, SYT13, PLEKHA7, ZMYM4, SLC35E2A, ORC4, PDXP, IRS2, KLB, ELL2, LRP8, NKPD1, ELFN1, JCAD, RAPGEF4, MTX3, FAIM2, STX3, GOLPH3, SIPA1L2, ZSCAN5B,
RPL36A, SDK1, CIT, FLCN, ZNF618, EPB41L1, SRP68, TGOLN2, UBOX5, CTNNBIP1, ZNF506, ZC3HAV1L, SLC46A3, TTC28, SEL1L, ZNF236, CLDN2, SFMBT2, CREM, STUM, PCDH10, ZNF135, SMAD7, C1GALT1, ARL11,
RIPK4, RASD2, ADGRA1, MIB1, PABIR1, KDM5D, DCP1A, LSAMP, RGS4, DUSP2, MRPL49, MTMR9, ANKIB1, NR1D2, DDX20, GATA2, ZSWIM6, PLET1, EPG5, ZCCHC24, ZDHHC8, FYTTD1, CAMK2A, ABTB3, RNF34,
USP49, TMCC3, NSL1, PHKG2, PLPP6, TPP1, TK2, IGDCC4, AGK, ZNF84, JPT1, FERMT1, GFER, TMEM40, SHISA9, EOLA1, CD300E, SPIN1, KATNIP, MAPK1, GPR55, RPS29, IFNA21, GNA14, SYNJ1,
SPRED2, MRPL30, MAP2, UTP3, IRAG1, LHFPL2, CCN5, SIRAL2, ATP2B4, SEMA3G, ARHGEF17, ITIH5, SYPL2, RLIM, PARP14, EIF1AD, ACTR1A, SPRYD4, KPNA6, RFC3, PLCD1, MORN1, DTL, CATSPERD, MYCL,
ARHGDIB, COLGALT2, ZNF583, TAOK1, TFEB, FAM234B, CCNO, DGKQ, FKBP5, SPRN, CTNS, INSM2, PALM2AKAP2, CELSR1, CLU, ADAMTSL1, GRM1, LRRC27, CFHR5, TVP23C, APOA5, TNFRSF10C, PIGZ, VWA1, CBL,
DAPP1, GAS7, GNA13, GDF11, NEURL1B, COA7, SLC48A1, SNX1, TMC7, ZNF488, BEST1, ADAT2, SEC14L3, ITGAL, GPR148, FRMPD4, INF2, KLF13, WDR33, GNL3L, SIGLEC1, SF3B3, SLC6A6, SIKE1, STXBP1,
ZXDC, FAM170B, UROC1, C1orf21, HSPB2, NPTX1, KIF6, KDM1B, SHISA6, MIEF1, LRTOMT, LRRC58, LRRTM4, SEPHS2, STK26, EXPH5, TEF, ASB6, DSCR4, DENND3, PTDSS2, HEXIM1, STARD7, PARP16, CIPC,
ZSCAN18, CCDC40, GFOD1, OLIG1, GGCX, LIG3, PRR5, CBX5, BRWD1, CLN8, COXFA4L2, CBFB, SMIM12, GSTM2, RAVER2, RSPO4, EHF, KLHL18, IYD, IKZF1, CLIP2, TMEM119, MRAS, MYBPC3, TSPOAP1,
IGF1R, PILRB, SLC22A6, EDA2R, ELK4, IFITM10, NUAK2, CHRNA5, CES3, PNMA2, RILPL2, ZFAND5, RAB5C, TRAF1, EMP1, RABEP2, SEMA6A, DNAAF6, SORL1, ANXA3, AIDA, CEND1, RND2, TMEM9, CEP170B,
MCL1, TYW5, GLUL, ZNF737, EGFLAM, CHRNA4, ZBTB7A, SIGLEC7, STRN, TP73, TSC1, NETO1, CACNG8, LCOR, CDC42BPB, CLCN4, RBM33, POLR2J, IL6ST, SAMTOR, XPO5, ZFP41, TET3, INO80D, AIF1,
MYO9A, CREB1, USP40, VSTM2B, EMILIN3, RPP25L, SLC25A35, VAMP1, DGAT1, TSPAN14, UBE2J1, PLXDC1, PTPA, HLA-DOA, DRAXIN, GINS2, CHI3L1, SNX8, MRM1, PFKFB4, AFAP1L1, APBA1, GALNS, POC1B, SH3PXD2A,
PSMA5, MGMT, NAA38, AGPAT3, SMR3B, TXNIP, ZSCAN31, NCAM1, PLEKHG4B, DPYSL5, GCSAM, POMK, NUCB1, SH3RF3, TCL1A, AKNA, APMAP, UBE3B, DNAJB3P, WDFY1, CCT5, GALNT15, CARHSP1, ARMC1, SPATA13,
PLCD3, CMTM4, SYNPO2, NOLC1, PAPOLB, UNK, DDX3Y, SSPOP, RBM8A, LARP4B, MACIR, YWHAB, AFMID, UBE2D4, TSPAN11, PDE2A, MAP3K14, ORAI1, RNF168, AEN, NFATC2IP, SRD5A2, ZNF619, B3GNT3, NRIP2,
ZNF551, SBNO1, AFG2A, ZYG11B, C6orf120, CYB5R5, TOMM70, TGM3, PLEKHO2, LSM14B, ADARB2, DNAJC5, WFDC13, PKD2L1, AZI2, ZNF510, PKIA, POU4F2, PPM1A, VAMP3, COL1A1, IL16, KIAA0040, MX2, MGAT4A,
CHST10, MAGI3, BAIAP2L1, EXD1, KHK, RUNX2, PDE4C, SPTLC2, LANCL2, PACC1, SARS2, VLDLR, IGF2, DSTN, SEMA3E, EDNRB, EPHA5, ELAVL1, GLRX3, CTDP1, RNF215, SKAP1, ASTN1, OR7A5, CRIM1,
ADH6, TK1, NOX5, BRI3BP, SLC35F2, ASB16, NONO, KBTBD11, CPED1, DCAF7, ADCY2, CCR9, RBMS3, RNF24, HSPBP1, DDA1, HEG1, MET, DOK2, GOSR1, ZNF529, GNPDA1, ZNF770, CHRM1, NEK11,
ENPP6, PAX7, ADARB1, HAUS5, COA5, RIOX2, MREG, RUNDC3B, MAP9, PHACTR2, CABP7, ARHGEF19, TMEM170B, INTS4, SIT1, LRP2BP, SCARA3, HPN, AXL, OSGIN2, EXOSC2, IL22RA1, MAB21L3, ATP1A2, LRRK1,
DENND1B, PRRG1, ATP7B, NDE1, BMPR2, HINFP, ZNF365, DSG1, DGCR2, IL10RA, HDLBP, ZNF471, BET1L, TMCO1, LGALS3BP, ZFP30, RMP64, IQCE, PDE4DIP, CXCR1, CLEC16A, LRRC15, COTL1, DLGAP2, TGM2,
PIEZO2, SPEF1, FHL5, CACNA1I, SIPA1L3, TRIM9, C10orf105, SACK1A, LANCL3, REG4, CRTAP, ZNF432, KIF1B, NEUROD4, ACLY, PRY, SYNDIG1, BTNL8, ATP1B4, PCGF5, KAZN, FBXW8, ASIC4, ZNF493, AGMO,
TARS3, SEPTIN9, ASPHD2, VSIR, JRK, EVL, UNC13A, KCTD18, PPP1R13B, SRPRB, PPIL2, KCNN3, INPP5E, RRP7A, PCDHB12, OTUD4, ITGA3, SPTB, DBT, IGSF9B, MAPRE3, SCAMP4, SHANK2, RGS6, THAP3,
TMEM178A, LOXL2, NIPSNAP2, UBXN10, TREML4, PARD3, POPDC3, NPRL3, DNAJC13, FREM1, SH3TC2, REXO1L1P, AMER3, JUP, FAF2, ALDH7A1, NUBP2, QKI, KIAA0930, ETS2, LYRM7, USP28, TINAGL1, PMEPA1, SOX6,
SPPL3, AVPR1B, ZNF652, PITPNM3, DENND11, MSRB3, NMNAT2, GABRB3, SLC6A17, GHRHR, GJD3, PRMT2, MED21, TRANK1, HS6ST1, ZNF329, ZNF275, MIER2, NCOR1, TMEM213, TDRD1, IGFBP5, MAPKBP1, C11orf16, ZBTB34,
ZFP14, GDA, MAN2A2, NSUN4, LPGAT1, MINAR1, PMCH, NSD2, AKAP13, XKR4, PSMA8, STK4, NAA30, RBM15B, GMIP, SOX11, HYDIN, ACVR2B, CTSV, TMC8, GAB1, SH3GL1, SLC7A1, IKBIP, APOL6,
GDPD5, FMNL3, PBX1, SLC22A3, ZMIZ1, PAX8, CYYR1, ELN, FBXO31, PFKFB2, GNAO1, WNT5A, RASA3, IL17REL
